Disease: Hereditary gingival fibromatosis
Species: Homo sapiens
Database: DisGeNET, all sources
UMLS: C0399440
Class: Disease or Syndrome

Score 0.3 or more (3):
SOS1, GINGF2, REST

Score 0.1 to 0.3 (2):
HGF, TGFB1

Score below 0.1, mostly text-mined (81):
- MET (MET proto-oncogene, receptor tyrosine kinase)
- SERPINH1 (serpin family H member 1)
- IL6 (interleukin 6)
- TIMP1 (TIMP metallopeptidase inhibitor 1)
- FN1 (fibronectin 1)
- CAV1 (caveolin 1)
- CCN2 (cellular communication network factor 2)
- EGFR (epidermal growth factor receptor)
- IL1B (interleukin 1 beta)
- MMP1 (matrix metallopeptidase 1)
- MMP2 (matrix metallopeptidase 2)
- VEGFA (vascular endothelial growth factor A)
- HPSE (heparanase)
- ACTB (actin beta)
- ALB (albumin)
- XIAP (X-linked inhibitor of apoptosis)
- ASCL1 (achaete-scute family bHLH transcription factor 1)
- BMP2 (bone morphogenetic protein 2)
- BMP7 (bone morphogenetic protein 7)
- CDK2 (cyclin dependent kinase 2)
- CDK9 (cyclin dependent kinase 9)
- CDKN2A (cyclin dependent kinase inhibitor 2A)
- CTNNB1 (catenin beta 1)
- EGF (epidermal growth factor)
- MARK2 (microtubule affinity regulating kinase 2)
- EPHB2 (EPH receptor B2)
- EZH2 (enhancer of zeste 2 polycomb repressive complex 2 subunit)
- F2R (coagulation factor II thrombin receptor)
- FGF1 (fibroblast growth factor 1)
- GPT (glutamic--pyruvic transaminase)
- HAS3 (hyaluronan synthase 3)
- HBG1 (hemoglobin subunit gamma 1)
- HBG2 (hemoglobin subunit gamma 2)
- HPN (hepsin)
- HES1 (hes family bHLH transcription factor 1)
- ICAM1 (intercellular adhesion molecule 1)
- IFNG (interferon gamma)
- IGF1 (insulin like growth factor 1)
- IL7 (interleukin 7)
- CXCL8 (C-X-C motif chemokine ligand 8)
- IL13 (interleukin 13)
- KISS1 (KiSS-1 metastasis suppressor)
- MMP9 (matrix metallopeptidase 9)
- NGF (nerve growth factor)
- PCNA (proliferating cell nuclear antigen)
- PIK3CA (phosphatidylinositol-4,5-bisphosphate 3-kinase catalytic subunit alpha)
- PIK3CB (phosphatidylinositol-4,5-bisphosphate 3-kinase catalytic subunit beta)
- PIK3CD (phosphatidylinositol-4,5-bisphosphate 3-kinase catalytic subunit delta)
- PIK3CG (phosphatidylinositol-4,5-bisphosphate 3-kinase catalytic subunit gamma)
- PIK3R1 (phosphoinositide-3-kinase regulatory subunit 1)
- MAPK1 (mitogen-activated protein kinase 1)
- MAPK8 (mitogen-activated protein kinase 8)
- SHH (sonic hedgehog signaling molecule)
- SMN1 (survival of motor neuron 1, telomeric)
- SMN2 (survival of motor neuron 2, centromeric)
- TGFB2 (transforming growth factor beta 2)
- TGFB3 (transforming growth factor beta 3)
- TGFBR2 (transforming growth factor beta receptor 2)
- THAS (thoracoabdominal syndrome)
- TIMP2 (TIMP metallopeptidase inhibitor 2)
- TNF (tumor necrosis factor)
- TP53 (tumor protein p53)
- SOCS1 (suppressor of cytokine signaling 1)
- NR1I2 (nuclear receptor subfamily 1 group I member 2)
- MSC (musculin)
- CD163 (CD163 molecule)
- SEMA3E (semaphorin 3E)
- ENAM (enamelin)
- PAK4 (p21 (RAC1) activated kinase 4)
- UNC50 (unc-50 inner nuclear membrane RNA binding protein)
- SLC25A37 (solute carrier family 25 member 37)
- ASH1L (ASH1 like histone lysine methyltransferase)
- SLC52A2 (solute carrier family 52 member 2)
- PWAR1 (Prader Willi/Angelman region RNA 1)
- NRK (Nik related kinase)
- MIR93 (microRNA 93)
- MIR335 (microRNA 335)
- GINGF3 (gingival fibromatosis, hereditary, 3)
- COMETT (cytosolic oncogenic antisense to MET transcript)
- LINC02605 (long independently transcribed non-coding RNA 2605)
- H3P10 (H3 histone pseudogene 10)
